Organism: Homo sapiens
Source: Enrichr library lncHUB lncRNA Co-Expression
Set type: genes whose expression correlates most with the named gene across public RNA-seq samples
Resource: https://amp.pharm.mssm.edu/lnchub/

Genes (100):
- ACAP1 (ArfGAP with coiled-coil, ankyrin repeat and PH domains 1)
- ADA (adenosine deaminase)
- AKNA (AT-hook transcription factor)
- APBB1IP (amyloid beta precursor protein binding family B member 1 interacting protein)
- ARHGAP15 (Rho GTPase activating protein 15)
- ARHGAP25 (Rho GTPase activating protein 25)
- ARHGAP30 (Rho GTPase activating protein 30)
- ARHGAP4 (Rho GTPase activating protein 4)
- ARHGAP9 (Rho GTPase activating protein 9)
- ARHGDIB (Rho GDP dissociation inhibitor beta)
- ARHGEF1 (Rho guanine nucleotide exchange factor 1)
- CARMIL2 (capping protein regulator and myosin 1 linker 2)
- CBFA2T3 (CBFA2/RUNX1 partner transcriptional co-repressor 3)
- CCR9 (C-C motif chemokine receptor 9)
- CD1B (CD1b molecule)
- CD1C (CD1c molecule)
- CD1E (CD1e molecule)
- CD2 (CD2 molecule)
- CD247 (CD247 molecule)
- CD37 (CD37 molecule)
- CD3D (CD3 delta subunit of T-cell receptor complex)
- CD3E (CD3 epsilon subunit of T-cell receptor complex)
- CD3G (CD3 gamma subunit of T-cell receptor complex)
- CD48 (CD48 molecule)
- CD6 (CD6 molecule)
- CD7 (CD7 molecule)
- CD8A (CD8 subunit alpha)
- CD8B (CD8 subunit beta)
- CD96 (CD96 molecule)
- CEP128 (centrosomal protein 128)
- CERKL (CERK like autophagy regulator)
- CORO1A (coronin 1A)
- CXorf65 (chromosome X open reading frame 65)
- DEF6 (DEF6 guanine nucleotide exchange factor)
- DNTT (DNA nucleotidylexotransferase)
- DOCK2 (dedicator of cytokinesis 2)
- FAM78A (family with sequence similarity 78 member A)
- FERMT3 (FERM domain containing kindlin 3)
- FMNL1 (formin like 1)
- GMFG (glia maturation factor gamma)
- GPR174 (G protein-coupled receptor 174)
- GPSM3 (G protein signaling modulator 3)
- GRAP2 (GRB2 related adaptor protein 2)
- ICAM3 (intercellular adhesion molecule 3)
- IKZF1 (IKAROS family zinc finger 1)
- IL16 (interleukin 16)
- IL2RG (interleukin 2 receptor subunit gamma)
- INPP5D (inositol polyphosphate-5-phosphatase D)
- ITGAL (integrin subunit alpha L)
- ITK (IL2 inducible T cell kinase)
- JAK3 (Janus kinase 3)
- LAT (linker for activation of T cells)
- LCK (LCK proto-oncogene, Src family tyrosine kinase)
- LCP2 (lymphocyte cytosolic protein 2)
- LIMD2 (LIM domain containing 2)
- LPXN (leupaxin)
- LTB (lymphotoxin beta)
- LY9 (lymphocyte antigen 9)
- MAP4K1 (mitogen-activated protein kinase kinase kinase kinase 1)
- MFNG (MFNG O-fucosylpeptide 3-beta-N-acetylglucosaminyltransferase)
- MYO1G (myosin IG)
- MZB1 (marginal zone B and B1 cell specific protein)
- NCKAP1L (NCK associated protein 1 like)
- NFATC3 (nuclear factor of activated T cells 3)
- NLRC3 (NLR family CARD domain containing 3)
- P2RY8 (P2Y receptor family member 8)
- PARVG (parvin gamma)
- PTPN7 (protein tyrosine phosphatase non-receptor type 7)
- PTPRC (protein tyrosine phosphatase receptor type C)
- PTPRCAP (protein tyrosine phosphatase receptor type C associated protein)
- PVRIG (PVR related immunoglobulin domain containing)
- RAC2 (Rac family small GTPase 2)
- RASAL3 (RAS protein activator like 3)
- RASGRP2 (RAS guanyl releasing protein 2)
- RCSD1 (RCSD domain containing 1)
- RHOH (ras homolog family member H)
- RNASEH2B (ribonuclease H2 subunit B)
- S1PR4 (sphingosine-1-phosphate receptor 4)
- SASH3 (SAM and SH3 domain containing 3)
- SEPTIN1 (septin 1)
- SEPTIN6 (septin 6)
- SH2D1A (SH2 domain containing 1A)
- SIT1 (signaling threshold regulating transmembrane adaptor 1)
- SLA (Src like adaptor)
- SLAMF1 (signaling lymphocytic activation molecule family member 1)
- SLAMF6 (SLAM family member 6)
- SNX20 (sorting nexin 20)
- TBC1D10C (TBC1 domain family member 10C)
- TCF7 (transcription factor 7)
- TESPA1 (thymocyte expressed, positive selection associated 1)
- TMC8 (transmembrane channel like 8)
- TMEM131L (transmembrane 131 like)
- TMIGD2 (transmembrane and immunoglobulin domain containing 2)
- TRAF3IP3 (TRAF3 interacting protein 3)
- TRAT1 (T cell receptor associated transmembrane adaptor 1)
- TTC24 (tetratricopeptide repeat domain 24)
- UBASH3A (ubiquitin associated and SH3 domain containing A)
- VAV1 (vav guanine nucleotide exchange factor 1)
- WAS (WASP actin nucleation promoting factor)
- ZAP70 (zeta chain of T cell receptor associated protein kinase 70)

Set: LINC00426
